Organism: Mus musculus
Source: miEAA, GO Annotations indirect mature

microRNAs (11):
mmu-miR-181b-5p, mmu-miR-1969, mmu-miR-301b-3p, mmu-miR-329-3p, mmu-miR-362-3p, mmu-miR-384-3p, mmu-miR-421-5p, mmu-miR-466f-3p, mmu-miR-466i-3p, mmu-miR-466m-3p, mmu-miR-466o-3p

microRNA set: positive regulation of autophagy of mitochondrion in response to mitochondrial depolarization (GO:1904925)
